proton-transporting V-type ATPase complex
Sus scrofa, Gene Ontology annotations

A proton-transporting two-sector ATPase complex that couples ATP hydrolysis to the transport of protons across a concentration gradient. The resulting transmembrane electrochemical potential of H+ is used to drive a variety of (i) secondary active transport systems via H+-dependent symporters and antiporters and (ii) channel-mediated transport systems. The complex comprises a membrane sector (V0) that carries out proton transport and a cytoplasmic compartment sector (V1) that catalyzes ATP hydrolysis. V-type ATPases are found in the membranes of organelles such as vacuoles, endosomes, and lysosomes, and in the plasma membrane.

Identifier: GO:0033176
Synonyms: hydrogen-translocating V-type ATPase complex
Parent terms: is a proton-transporting two-sector ATPase complex; is a cation-transporting ATPase complex; is a ATPase complex
Child terms with annotated genes: vacuolar proton-transporting V-type ATPase complex (26); proton-transporting V-type ATPase, V0 domain (14); proton-transporting V-type ATPase, V1 domain (12); plasma membrane proton-transporting V-type ATPase complex (2)
Aspect: cellular component
Evidence codes: IBA biological aspect of ancestor; IEA electronic annotation

Genes annotated directly (1):
- ATP6AP1L (ATPase H+ transporting accessory protein 1 like): part of, IBA

Genes annotated directly: part of, IEA (7):
ATP6V1C1, ATP6V0D1, ATP6V1A, ATP6V1F, ATP6V1D, ATP6V1G1, ATP6V0A2

Further genes annotated to more specific terms (24):
TCIRG1, ATP6V1G3, A0A287BA99, SPAAR, A0A4X1TX98, ATP6V0B, ATP6V0D2, ATP6V0C, ATP6V1G2, A0A287A846, ATP6V1B1, ATP6V1C2, ATP6V0E1, ATP6V0E2, ATP6V1E2, RNASEK, A0A5G2QGM6, ATP6AP2, ATP6V1B2, VMA12, ATP6V1H, VMA22, ATP6V0A4, ATP6V0A1
